Compound: PD243319
Species: Homo sapiens
Database: Probes & Drugs

Targets (5):
- ALDH1A1 (aldehyde dehydrogenase 1 family member A1): biochemical pActivity 4.7
- CA1 (carbonic anhydrase 1): biochemical pActivity 7.47
- CA9 (carbonic anhydrase 9): biochemical pActivity 6.5
- GAA (alpha glucosidase): biochemical pActivity 4.4
- RORC (RAR related orphan receptor C): biochemical pActivity 5.45
